Organism: Homo sapiens
Source: miEAA, miRTarBase mature

microRNAs (1):
hsa-miR-21-5p

microRNA set: TXLNGY
